Vitreous haze
Homo sapiens, Human Phenotype Ontology gene annotations

Vitreous haze is the obscuration of fundus details by vitreous cells and protein exudation.

Identifier: HP:0030652
Parent terms: is a Vitritis

Genes with this phenotype in their diseases (1):
- PPP2R5C (protein phosphatase 2 regulatory subunit B'gamma): Houge-Janssens syndrome 4 (OMIM:621185, 1/26)
